GO term: ADP phosphatase activity
Species: Xenopus laevis
Database: Gene Ontology annotations
Description: Catalysis of the reaction: ADP + H2O = AMP + phosphate + H+.
Identifier: GO:0043262
Synonyms: adenosine-diphosphatase activity
Parent terms: is a nucleoside diphosphate phosphatase activity
Aspect: molecular function
Evidence codes: ISS sequence or structural similarity

Genes annotated directly (1):
- slc25a42.S (solute carrier family 25 member 42 S homeolog): enables, ISS
